Cortical amygdalar area, posterior part, medial zone
Mus musculus (genes given as human orthologs), Harmonizome dataset Allen Brain Atlas Adult Mouse Brain Tissue Gene Expression Profiles

Set type: tissue
Association: gene-tissue associations by differential expression of gene across tissues
Measurement: gene expression by in situ hybridization

High expression (837):
TRH, SMOC1, PEA15, KCTD6, SERTM1, SMPD4, SDC3, NCAM2, POMK, WDR13, SLC2A3, KCNC4, RXRG, CDH13, CMTM4, ARMC10, MTFP1, COL23A1, CLSPN, CIMAP2, ERC2, SSTR1, SSR3, DPM1, CPD,
PROZ, YIPF5, MACC1, HRAS, AP5M1, AK5, SIX1, MSH3, OXTR, CCNY, PTPN1, TXNDC9, LHX2, SLC30A3, PDCD4, INTS4, GABRA3, HINFP, USP42, GPS2, COPS8, PLCZ1, SORBS2, KLRG1, MARCKSL1,
KCTD4, BCL2L2, PRKCZ, FYCO1, XRCC6, DACH1, GRXCR2, POGLUT2, RNF130, CUL1, SWI5, FAM241B, TNFSF4, GRHL1, SLC16A14, CDK9, PKHD1, ACVR2A, PSMB5, ILKAP, CMPK1, ANKRD10, CEP170B, FEM1A, TRHR,
FZD3, RAB27A, RNPEPL1, PAK3, HPS1, GINS3, FOXO1, SLC4A10, UXS1, ZBTB35, DPM2, CRIM1, MET, NVL, INTS13, MAPK8IP2, UNC5D, TCEAL9, CHMP2B, TRUB1, SERP2, PFKFB4, SLC25A22, WWP2, TRIM24,
ERLEC1, PRRC2B, PTBP3, FBH1, AP3M2, PPP2CA, MIP, WDR74, MTCL3, C11orf65, RAPGEF4, ENTR1, CARM1, HSD17B10, TIA1, CSRNP2, CDRT4, MOXD1, SPEM1, SAA1, SPNS2, YAP1, EIF3G, ABTB1, ZXDC,
MAGEB5, LANCL2, SELENOT, CMBL, PLXND1, NR2F1, NOP16, XPO7, CPNE2, RAB11FIP3, SELENOK, NOL11, CHST1, ELMO2, CHCHD6, LYPD1, MEIG1, GPRC6A, FHIP1A, RPS6KB1, OTULINL, LRRN2, POFUT4, SLC17A4, EIF2B2,
SUGP2, ANKS4B, MAPKAPK2, GPRASP1, RNF121, ERLIN1, DUSP26, KCNF1, ZBTB17, YLPM1, B3GNT4, NFU1, DPY30, E2F4, TMEM9, FAM181B, DNAJB11, NHSL1, ST14, GRK3, GSDMA, EIF3B, ZNF226, SARAF, ARMC7,
CADPS2, USP24, DPPA2, PRKAG2, PPP6R3, KRAS, EIF4EBP2, NME8, NKAIN2, EIF4G3, NLE1, PTGER4, DIO3, LRRC57, GJB2, FSCN1, CAMK2D, TRMT5, BRINP3, TRIM25, MYH11, SF3A1, PDK1, RNF167, RASGEF1A,
MACIR, UNC5A, FBXL6, C8orf58, FNDC7, CCDC42, TMLHE, SHMT1, BTG3, IL27, VPS26B, CNOT1, PPOX, PXN, VASH1, HNF1B, RRP7A, HNRNPDL, C6orf141, PLXNC1, ABCC6, SLC15A1, GLT8D2, CENPN, THRA,
GORASP1, GMIP, MATK, IFT38, RGL1, ARHGAP17, STN1, RCC1L, TSPAN13, CENATAC, ALKBH2, KCNV2, TWSG1, MDP1, AZIN1, DBN1, MAEL, SGCE, PSAP, GDAP1L1, PPM1G, PPP1R7, FILIP1, EDAR, SLC35G6,
ERF, ARGLU1, SEPTIN6, TMEM68, CA4, GMPR2, ANKZF1, ABHD16B, SDHB, PGBD1, LIPK, DENND1A, LMAN2L, PJA2, NELL2, USP16, EIF2S1, CRTC2, C11orf58, SEC63, ERCC1, EGLN2, TRAPPC6B, PGM2L1, RPS7,
ADCY9, EPHA6, ATAD1, CLIP1, EIF3C, MAPK3, CPT1C, TRPC7, RAP2A, ERGIC1, MYBBP1A, CELF3, FBXO21, DLG5, HLCS, HNRNPK, TMEM183A, ERN2, TRPC4AP, ZDHHC6, EMC3, HNRNPD, FBXO6, PBX2, KIN,
PAX9, SMPDL3B, DRP2, CLDN19, FNBP4, ABHD16A, GPR85, MACO1, DDX25, POC1A, MED29, MRPS31, PRKRIP1, CDC14B, NEURL1, GNPAT, BOP1, E2F2, SYT13, AUP1, MCEE, CCNB3, RGS14, TBPL1, KNG1,
TRMT2A, SMAD3, UNC13B, KRT23, ACTR2, SLC44A3, DERL1, HBS1L, TMEM179B, SHTN1, RNF10, NAA40, GATB, SDCBP2, KCTD16, SLC7A14, DNAJC10, USP53, NMT2, RSPO3, SIDT1, CPNE6, ATP6AP1, CDH7, PAQR3,
PCDH17, CCDC59, FNDC3A, PRPF8, MESP1, TSR3, VIL1, EML6, QSOX2, FCHO2, ADGRL2, CNBP, L2HGDH, POPDC1, SOWAHA, ERCC3, STRC, AP2A2, SLC16A2, KCNG3, NKIRAS2, AFG3L2, ACOT12, MPP2, CHIC2,
KYNU, TFPT, NUP43, PKIA, RAC1, RPRM, STIM1, GMDS, KREMEN2, VLDLR, NECTIN1, LUC7L3, RPL31, TM4SF4, TADA2A, RASAL1, GPRIN1, SLC25A23, CDK7, LY6H, DPY19L3, XDH, NT5DC2, TRAFD1, PGBDF,
OR1N2, LIMD2, FANCE, PHF23, SUPT5H, PSMD2, SLK, SLC2A9, CEP15, ACKR1, TOX3, ASIC2, DCTN2, PNCK, GSPT2, ZNF239, GCC2, COL4A1, MRPL27, DCTPP1, SLC44A4, CHMP1A, C8orf34, NXNL1, SPACA1,
PRR12, FIBCD1, FCSK, COX16, KIF11, THOC3, RIOX2, CABIN1, MAT2A, CCDC137, SHMT2, RFX3, SH3PXD2B, YPEL1, ATAT1, RAD54L, GABRB1, STC1, CLEC11A, REXO2, OTOL1, GTF2F1, AUTS2, CA8, ABHD14B,
MBD1, ARHGEF9, C2CD5, TRPV1, PUS10, SYT17, PHYHIP, NUCB2, SLC6A7, ANKS1B, TCEAL5, AGTR1, C12orf57, SLC22A1, PKIG, PLEK2, PEX3, HINT2, RTN4RL1, TTC4, ZNF627, THRB, MRPL52, PPM1J, ZNF316,
ANKLE2, OGFOD1, FGF4, SHPK, RBP3, NEDD8, SCN3B, XPOT, PTPRK, RALGPS2, GRAMD1A, NLRP2, ZBTB18, RBM10, NEGR1, ATP4A, PIP5K1B, PADI6, CLK4, CORO1A, EFNA1, NADK, TMEM263, RNFT1, ROR1,
DHX30, SNX12, IL25, ASCC2, CDH4, NPR3, HTR3A, PDZRN4, AHSG, BTBD9, FGF13, GDA, B4GALNT3, TBC1D10B, SLC2A10, COLGALT1, PLEKHA1, TWF2, GNG7, HAUS8, PTRH2, TMEM218, ATP6V0A2, ATP5IF1, MVP,
CCDC43, STX12, ADAM33, NCOR1, CNOT6L, CD5L, PXDN, HSF1, CETN3, OSCP1, AP2M1, ADCY8, FBXL16, CD247, HMOX2, NABP2, RIPOR3, AP2S1, WNT8A, MYO5B, STARD7, COPZ2, FBRS, TAP2, DUOXA2,
OGA, PDE9A, MPG, CRY2, HAND1, EIF4ENIF1, NANP, IL2RG, ABCA8, RCOR1, N4BP2L1, DYRK2, TIPE3, DNAJC16, SLCO4A1, PI15, LMO7, NUCKS1, B3GALNT1, USH1C, PRKAR1A, MCM3AP, BSN, ARHGEF5, ACTN4,
ANGPT2, ROGDI, EEFSEC, TRPC6, RIN1, NAA16, PSPH, FIZ1, PSMA1, EIPR1, STX1A, KDELR1, SNU13, KBTBD7, ZFP37, ANAPC16, TNRC6C, KAT2A, ZKSCAN3, SERPINA6, ATG10, ICA1, YIPF4, RAB11FIP2, PPP4R3B,
ZNF25, FAM162A, RBM26, APLN, MPHOSPH6, BAZ1B, TMEM38A, B4GALT3, QTRT1, SLC25A35, DPCD, THBS3, PLPPR5, CIAO3, GAL3ST3, RXRB, PDC, KIF15, TASP1, PDE6A, TOMM6, DMBT1, ARMH3, CEP95, CLDN10,
GET4, RNF207, ARSA, PLPPR4, FBXO45, AK2, NNMT, TBC1D10A, FOXB1, LARP1, FBXO16, GPATCH2, GABBR1, CYP3A5, ABL2, ZNF148, PTH2R, VPS4A, MED24, MAN1A2, TMPRSS11E, CYP8B1, CFAP20, ZFP57, TTC28,
PICALM, RNF214, CHL1, SF3B3, PLPPR1, ESPNL, ATP1A1, TSPAN33, CRACR2A, RCC1, ATP5PD, AP3M1, ZNF362, WBP11, NDUFV3, SYN2, PRR3, TTC14, ELK1, EPB41L4B, ALAS1, BMPR2, PER2, DIABLO, BCL9L,
CER1, BCORL1, ACTL6B, ARHGDIA, INHA, FOXJ3, DHRS11, KLK12, HPCAL4, SOBP, SIN3B, FJX1, AVEN, CCDC181, EVI2B, CPB1, ARSB, TERT, KPNA3, CBR4, XKR8, DMWD, GOLGA2, RHBDF2, ZDHHC5,
NIFK, AGA, IPO13, SDCCAG8, DES, MCOLN2, UCP2, CACNB1, OSBPL10, RREB1, CPLX4, FTCD, NDEL1, TRAM1, MPDU1, IL18BP, IL17RD, NFIB, AMZ2, PTPRO, ANKRD26, NUB1, NANS, TMEM39B, TMEM248,
HNRNPUL2, MRPL40, OTOF, CAPN9, CBL, METAP2, GDF9, CD2BP2, PITX3, USP10, DUSP18, COL7A1, PROC, TCP1, TMIE, STYK1, UQCRC2, DNAJA4, UBE2A, RPL22, HDGF, CROCC, HTR2B, SLITRK5, GJB5,
MPDZ, KLK5, DHX33, SAXO5, CRTC1, ADCY6, CLCA1, TSPOAP1, WNT1, PPP1R2, PSMD10, NCOA2, TEX13A, PRKCI, POLA2, MAPRE1, PDSS1, RMND1, GFM2, ZNF383, ZFAND3, FNDC3B, ERO1A, NOAZFP, STKLD1,
RAX, CDKN2C, HNRNPC, CCL22, EIF4G1, AASDH, COMMD10, CCDC148, GLCE, SHCBP1L, GSTO2, PDHA1, RAB7A, FOXD1, FAM111A, IL17D, LCMT1, DSC3, C19orf25, ATP13A3, SH3BP4, CD28, NBEA, CD40LG, EPS8L3,
HMG20A, APEX1, ANAPC13, BCAT2, SLCO2B1, DKC1, EGR2, SLC46A3, CHIA, MYO1H, UBQLN1, TSGA10IP, PCGF1, SEPTIN5, UNCX, DCUN1D3, PRKD2, IRF4, IFT122, HOXA9, GOLM2, PTX3, SPRYD4, SH2B1, DDX39A,
HYAL3, CWC22, TERF1, SMARCC1, RTN1, RSL24D1, LTBP4, PRXL2C, PPP6R2, EFNA3, CNOT8, RAB12

Low expression (743):
SPESP1, LRRC10B, UGT8, CHML, VCL, RASA4, CARMIL1, CCR4, PSMB9, EDN1, GNRHR, ERGIC2, SPAST, GFER, PLEKHG3, RBPJL, CLDN11, UQCC6, DOCK11, GPR179, TMEM250, OPALIN, TRIM66, LGI3, GIP,
PCDHB8, TMEM169, SPAG16, CCM2, SLC12A2, GEMIN6, KCNH2, PLCB4, C9orf50, CLDN22, NSMAF, G6PD, ERN1, LGI4, DNAH12, TPST2, WDCP, VWA8, SLC25A39, CDH20, PCDHB11, COX6A1, KCNJ10, CSRP1, CA2,
DIP2B, SUCLG1, INPP5A, TANGO6, MSI1, GOLPH3, COX5A, SYT15, DNHD1, PAQR5, ADAMTSL3, PHACTR4, CAPN5, ASPA, LAMA3, CLUH, GPX4, UQCR10, NDUFA12, ERBB3, PRKCB, MAP2K6, LRRC8C, ADGRF4, PPP1R14A,
FMO3, CEP164, NFATC2, MAG, MAP7D2, SNUPN, FHOD3, TRIM16, ABCA7, DBX1, LPAR1, SYT5, KIF13A, OR4K2, SETBP1, HIVEP1, SPSB1, PCGF2, TTBK2, DESI1, FPR2, NDUFA10, CLEC5A, KLC4, TTYH2,
RASAL3, PARVB, ARHGEF10L, CYP2F1, RPRD1B, HCN2, RAB44, LGMN, PCDHGB3, NDRG1, CADPS, DNAI2, MVB12A, TSC22D3, CASP16P, H1-6, TENT5D, LNPEP, PSMC6, MBP, ATOSB, TSPAN17, SLC7A10, CRYAB, TOM1L2,
SIRT2, FADS6, MOBP, MCAM, PHLPP1, ENPEP, ANXA5, KIFC3, F11, DGKI, CNTN2, NALCN, TNS1, RPS6KB2, IL17RE, UBA7, PSAT1, COL11A2, CDR2L, ALDH2, NCCRP1, TMEM207, TUBA3E, FNDC5, MRPS11,
REG3A, RIPPLY2, CLIC4, NIPAL4, CPEB2, HERPUD1, PAX4, MOG, NDUFAB1, FAM170A, EIF4A2, CSF1, NDUFB5, SORBS3, STK33, ICAM1, USP6NL, ESAM, TMEM41B, C9orf72, OR5J2, COPA, HPSE, PLCL1, KLHL9,
KIF5A, PLBD2, RUFY2, SOD1, NFASC, AHNAK, EDIL3, KLHL1, CTSV, IDH3B, IDH3G, GSR, KCNA2, VWF, QDPR, QRICH2, ST8SIA1, TRIM6-TRIM34, SHC1, SUCLA2, PPIE, SOD3, STXBP3, NIF3L1, NR1I2,
PLEKHH1, PPTC7, DENND5B, CREG1, CD109, SCN1A, CCDC120, PTGFR, SPATA31F1, ADSS1, AFP, PI4K2A, YES1, GRAMD2B, TNNT1, VIM, FAM170B, CD248, CPM, CLDN5, NUDT18, CNPPD1, MINPP1, NPC1, WDR54,
DCAF8, DNAJC11, MAP7D1, KLF1, EPHB1, MED21, TCIRG1, PAPPA, LYPLA1, CHCHD10, SYT3, DEPDC5, MYO1A, PAQR8, NR1H2, FLYWCH2, KLK6, PNN, PNPLA6, RNF112, ZSCAN5B, EOGT, RAD50, POLA1, NXPH4,
SEPTIN4, ARHGAP5, FN3K, B3GALNT2, CAVIN4, TSPAN2, HEMK1, ALDH1A1, SFXN5, ITPK1, IWS1, CD9, MAP4K4, PDCD6IP, HIP1R, ACSS2, EPB41L3, EFHC2, GATM, KCNS3, SYTL2, PSMB6, SOX13, IGLON5, SHCBP1,
GSN, FGF18, KCNIP4, ENPP2, ACTR1A, BPGM, HSP90B1, RGS5, LTC4S, TAGLN3, IGSF9B, FUNDC2, PTAR1, DCK, PPARD, DDRGK1, PHGDH, SLC44A1, ZNF385A, SLU7, CST3, LDLRAD3, CLASP2, TCHP, HAPLN4,
KLHDC8A, NHLRC2, SERINC3, FBXO3, MYO10, METRN, PTRH1, CHODL, DDR1, LLPH, SGK1, CD3G, GPANK1, HJURP, SLC35E2B, LIN54, STIP1, PHOSPHO1, ZIC5, SF3B2, LOC100507656, SCRT1, OAT, DSCC1, IQSEC1,
PTCHD1, ALPI, MLPH, COL1A2, GREM1, PIEZO1, SNX19, FLT3, UNC5B, ARHGAP35, RHOA, LRRC71, LIPF, DDX11, PTN, PADI2, CARD19, COL27A1, ANO10, SLC38A2, ANTKMT, RBMS1, CYP2R1, HSPA9, MAP4K2,
ITFG2, PCDH10, PROM1, LHFPL6, FAM227A, FAF2, PODXL2, NDUFB8, ANKRD34B, POU2F3, EGFLAM, CLDN23, SLC24A2, PAQR7, ARFGEF2, TMEM33, FSD1, IGFBP2, MAP1B, DMAP1, CATSPERD, CORO6, PHB2, ZPBP, SAMD10,
SIK3, GXYLT1, TUBB4A, LYNX1, CHCHD3, GPHA2, GPATCH11, ACVRL1, SNX14, DRG1, PRDX1, TMEM65, PCYOX1L, UROD, CNTN6, DDIT3, TRMU, IL6ST, CHRNE, C1QL4, FBXO22, EXOC6B, RPS4Y1, DYRK1B, MOV10L1,
UQCRHL, SBK3, CAVIN1, LRRC24, ACSL3, CD82, SNAPIN, ACADM, ZMYND19, TBC1D15, FNBP1, STK36, PM20D2, AMIGO1, OSTF1, ALDOA, GAB1, SNX6, NAPSA, CNTNAP1, MAST2, ACP6, GAREM2, PIDD1, DNAAF9,
ADPRH, H3C15, IMPDH1, KL, HAS3, PIP5KL1, ADIPOR2, CFAP100, FGFR2, FUT9, ZNF91, ITGB1, EXOG, ENDOG, LYZ, SHOC1, GOLIM4, MEFV, H4C16, SLC35A5, CKAP5, HSPA4, NMRAL1, NDUFAF5, H1-2,
PDIA6, PSMB1, NUS1, ARRDC5, SLC25A25, CIB3, DEPTOR, HAO1, RNF152, SNX29, EPAS1, NTAQ1, TLCD3B, KIAA0930, HNRNPR, PCDHB2, METTL3, MRPS28, GBGT1, OCIAD1, ZAN, OR10Q1, FAM114A2, B4GALT4, MROH1,
GTPBP8, GPR22, NOD1, ZSWIM2, CFAP77, HYKK, CHCHD7, TNFSF8, PATL2, RIIAD1, ACTG2, ATP5F1C, TREML1, FBXO33, ERMARD, TH, LPAR6, H1-3, SMPDL3A, ELOVL5, ABCB9, ARHGEF15, PALS2, BMF, PTER,
PPM1N, CPTP, ABCF2, MKRN3, TMEM192, CDH18, TRMT2B, LRIG3, ERVFRD-1, IK, ISCU, GBF1, HIPK2, STAG2, PHF1, KRT31, OGDHL, SPARCL1, OPTC, LETM2, CEBPG, COPS5, SERPINB7, HPN, DOCK8,
SC5D, ATP6V1G1, PCDHB15, CCDC78, ITGB4, FTO, KLHL29, OSBPL9, ZNF567, SPOP, PRKCH, CHGB, FAU, HCN3, SLC2A1, RGS11, TTLL5, GPC2, N4BP3, CMTM2, RUSC1, PSEN2, TREX2, GPX2, TSSK1B,
CCDC187, MEN1, CD55, ICMT, TXNDC16, ATG3, IQSEC3, SENP5, SLC45A1, MID2, MIER3, NSG1, BOK, THRAP3, HCFC1R1, FAN1, MAN1A1, DRC11, RASGRP2, PLP1, TIMM10, DMAC2L, VAMP1, PEX13, JRKL,
RCAN2, GRM3, HADHB, FA2H, ZSWIM9, CYB5D1, MIER1, MOCS2, SGCZ, PLXNB3, URGCP, BCAS3, S100A1, BCKDHB, CLVS1, COX7B, ZNF251, NLRP3, BMX, CHPF2, UGT3A1, DRD5, CCDC18, VEGFB, PHYH,
CMC1, SLC26A5, GADD45A, CCDC191, NFIA, MGAT5, ALDH1A2, CARD6, OR5I1, RDH14, ZFP91, LARP4, SOS1, EMB, ARRB1, STARD5, PDP2, NDUFS1, MIF4GD, YTHDC1, CAPN2, NDUFA6, FNIP2, IDH2, LIG4,
MKNK1, DCTN1, SNX25, KYAT1, ABCD3, PSTK, MSANTD4, CCR10, CHCHD1, FRMD4B, LRRC34, NAGS, SNX9, ODAM, HIPK3, IFNLR1, CRBN, SIPA1L2, MTERF2, PDCL, PHACTR3, TAS2R4, CNTNAP2, ZDHHC9, NTRK2,
CLIC1, PPP1R10, PTGDS, SLC36A1, KCNH6, CCDC6, GHITM, SYT2, SLC25A13, ASB10, BCL2L1, LRCOL1, CDYL2, SEMA6D, SRL, REG1B, BMERB1, DCUN1D4, SOX15, CYP24A1, STRBP, SLC1A7, PSMD7, RLIM, ATP5PB,
TJAP1, ARRB2, NFATC3, BPNT1, PLEKHG2, FAM193A, FN1, AVL9, CACNA2D2, NIPSNAP2, MSANTD3, NEFL, DNAJC5B, SMARCC2, CDC50A, KAT5, XKR6, TIMM23, RING1, DENND6A, JUP, FRS3, FMNL3, MYL9, RTN4IP1,
TMEM25, SNPH, ZFTRAF1, SLC25A42, TRAP1, MRPS15, MAGEA10, PDZD7, TOP1, MTHFR, CXXC5, C17orf75, LLGL1, GUCD1, PMM2, EIF2S2, CA14, KIAA2013, CHRDL1, SEC24C, LMTK1, ZFYVE1, DHDDS, AP2A1, CLEC4D,
MRPS9, PSTPIP2, TECR, ATP1B3, GALNT13, ABCA2, PAQR6, MAP3K9, NPHS1, HOXA10, HS6ST3, NUP98, ABAT, SHROOM4, TSPAN11, CCR2, ARHGAP29, RRP1B
